Relations of Homo sapiens MIR25 in curated interaction databases, through Pathway Commons

MIR25 interacts with AIMP1 (BioGRID) [PMID 28431233]; AIMP2 (BioGRID) [PMID 28431233]; APOBEC3B (BioGRID) [PMID 28431233]; AQR (BioGRID) [PMID 28431233]; ATF1 (BioGRID) [PMID 28431233]; ATXN2L (BioGRID) [PMID 28431233]; C1QBP (BioGRID) [PMID 28431233]; CDC5L (BioGRID) [PMID 28431233]; CELF1 (BioGRID) [PMID 28431233]; CPSF6 (BioGRID) [PMID 28431233]; CPSF7 (BioGRID) [PMID 28431233]; DARS1 (BioGRID) [PMID 28431233]; DDX1 (BioGRID) [PMID 28431233]; DDX21 (BioGRID) [PMID 28431233]; DDX23 (BioGRID) [PMID 28431233]; DDX3X (BioGRID) [PMID 28431233]; DDX3Y (BioGRID) [PMID 28431233]; DHX36 (BioGRID) [PMID 28431233]; DHX37 (BioGRID) [PMID 28431233]; EIF2AK2 (BioGRID) [PMID 28431233]; ELAC1 (BioGRID) [PMID 28431233]; EPRS1 (BioGRID) [PMID 28431233]; ESRP1 (BioGRID) [PMID 28431233]; FAM98A (BioGRID) [PMID 28431233]; FUS (BioGRID) [PMID 28431233].
MIR25 interacts with G3BP2 (BioGRID) [PMID 28431233]; GRSF1 (BioGRID) [PMID 28431233]; HNRNPA0 (BioGRID) [PMID 28431233]; HNRNPA1 (BioGRID) [PMID 28431233]; HNRNPA2B1 (BioGRID) [PMID 28431233]; HNRNPA3 (BioGRID) [PMID 28431233]; HNRNPF (BioGRID) [PMID 28431233]; HNRNPH1 (BioGRID) [PMID 28431233]; HNRNPH2 (BioGRID) [PMID 28431233]; HNRNPH3 (BioGRID) [PMID 28431233]; HNRNPK (BioGRID) [PMID 28431233]; HNRNPL (BioGRID) [PMID 28431233]; HNRNPM (BioGRID) [PMID 28431233]; HNRNPR (BioGRID) [PMID 28431233]; IARS1 (BioGRID) [PMID 28431233]; IGF2BP1 (BioGRID) [PMID 28431233]; IGF2BP2 (BioGRID) [PMID 28431233]; IGF2BP3 (BioGRID) [PMID 28431233]; KARS1 (BioGRID) [PMID 28431233]; KNOP1 (BioGRID) [PMID 28431233]; LARP7 (BioGRID) [PMID 28431233]; LARS1 (BioGRID) [PMID 28431233]; LIN28A (BioGRID) [PMID 28431233]; LIN28B (BioGRID) [PMID 28431233]; LRPPRC (BioGRID) [PMID 28431233].
MIR25 interacts with MARS1 (BioGRID) [PMID 28431233]; MATR3 (BioGRID) [PMID 28431233]; MSI2 (BioGRID) [PMID 28431233]; MYEF2 (BioGRID) [PMID 28431233]; NOL6 (BioGRID) [PMID 28431233]; NONO (BioGRID) [PMID 28431233]; NUDT16L1 (BioGRID) [PMID 28431233]; NUDT21 (BioGRID) [PMID 28431233]; NUFIP2 (BioGRID) [PMID 28431233]; PATL1 (BioGRID) [PMID 28431233]; PDCD11 (BioGRID) [PMID 28431233]; PGAM5 (BioGRID) [PMID 28431233]; PRMT1 (BioGRID) [PMID 28431233]; PTBP1 (BioGRID) [PMID 28431233]; PTBP3 (BioGRID) [PMID 28431233]; PUF60 (BioGRID) [PMID 28431233]; PUM1 (BioGRID) [PMID 28431233]; PURA (BioGRID) [PMID 28431233]; PURB (BioGRID) [PMID 28431233]; QARS1 (BioGRID) [PMID 28431233]; RARS1 (BioGRID) [PMID 28431233]; RBFOX2 (BioGRID) [PMID 28431233]; RBM14 (BioGRID) [PMID 28431233]; RBM14-RBM4 (BioGRID) [PMID 28431233]; RBM17 (BioGRID) [PMID 28431233].
MIR25 interacts with RBM4 (BioGRID) [PMID 28431233]; RBM45 (BioGRID) [PMID 28431233]; RTCA (BioGRID) [PMID 28431233]; RTCB (BioGRID) [PMID 28431233]; SF3A1 (BioGRID) [PMID 28431233]; SF3B1 (BioGRID) [PMID 28431233]; SF3B2 (BioGRID) [PMID 28431233]; SF3B3 (BioGRID) [PMID 28431233]; SF3B4 (BioGRID) [PMID 28431233]; SFPQ (BioGRID) [PMID 28431233]; SPOUT1 (BioGRID) [PMID 28431233]; SUGP2 (BioGRID) [PMID 28431233]; SYMPK (BioGRID) [PMID 28431233]; SYNCRIP (BioGRID) [PMID 28431233]; TAF15 (BioGRID) [PMID 28431233]; TRA2A (BioGRID) [PMID 28431233]; TRA2B (BioGRID) [PMID 28431233]; TRIM25 (BioGRID) [PMID 28431233]; TRIM56 (BioGRID) [PMID 28431233]; TRIM71 (BioGRID) [PMID 28431233]; TUT7 (BioGRID) [PMID 28431233]; U2SURP (BioGRID) [PMID 28431233]; UPF1 (BioGRID) [PMID 28431233]; UTP20 (BioGRID) [PMID 28431233]; YBX1 (BioGRID) [PMID 28431233].
MIR25 interacts with YBX2 (BioGRID) [PMID 28431233]; YBX3 (BioGRID) [PMID 28431233].